Organism: Bos taurus
Source: Gene Ontology annotations
Aspect: biological process
Evidence codes: IEA electronic annotation

Genes annotated directly (2):
- FIGNL1 (fidgetin like 1): involved in, IEA
- FIRRM (FIGNL1 interacting regulator of recombination and mitosis): involved in, IEA

GO term: DNA recombinase disassembly
The disaggregation of a DNA recombinase complex into its constituent strand exchange proteins (recombinases).
Identifier: GO:1990986
Parent terms: is a protein-DNA complex disassembly
